# protein complex oligomerization

Organism: Drosophila melanogaster
Source: Gene Ontology annotations
Aspect: biological process
Evidence codes: IEA electronic annotation

The process of creating protein oligomers, compounds composed of a small number, usually between three and ten, of component monomers; protein oligomers may be composed of different or identical monomers. Oligomers may be formed by the polymerization of a number of monomers or the depolymerization of a large protein polymer.

Genes annotated directly (1):
- Hsc20 (Heat shock protein cognate 20): involved in, IEA

Further genes annotated to more specific terms (18):
atl CG10465 CG14647 CG9467 Crtc Gnmt hpo inc Ktl Sh Shab Shal Shaw Shawl spas Trpm twz v

Identifier: GO:0051259
Synonyms: protein oligomer assembly; protein oligomer formation; protein oligomerization
Parent terms: is a protein-containing complex assembly
Child terms with annotated genes: protein hexamerization (1); protein homooligomerization (15); protein tetramerization (5)
